# MYL3

Organism: Homo sapiens
Source: Harmonizome dataset MSigDB Cancer Gene Co-expression Modules
Set type: co-expressed gene
Association: gene-gene associations by co-expression of genes across collections of microarray samples
Measurement: gene expression by microarray or RNA-seq

myosin, light chain 3, alkali; ventricular, skeletal, slow. MYL3 encodes myosin light chain 3, an alkali light chain also referred to in the literature as both the ventricular isoform and the slow skeletal muscle isoform. Mutations in MYL3 have been identified as a cause of mid-left ventricular chamber type hypertrophic cardiomyopathy. [provided by RefSeq, Jul 2008] (NCBI Entrez Gene Database, 4634)

Genes (100):
- ITIH3 (inter-alpha-trypsin inhibitor heavy chain 3)
- CDC73 (cell division cycle 73)
- SLC4A3 (solute carrier family 4 member 3)
- MYL7 (myosin light chain 7)
- PKP1 (plakophilin 1)
- POPDC2 (popeye domain cAMP effector 2)
- MYOZ2 (myozenin 2)
- FPR2 (formyl peptide receptor 2)
- NKX2-5 (NK2 homeobox 5)
- ABCB1 (ATP binding cassette subfamily B member 1)
- AQP7 (aquaporin 7)
- OPLAH (5-oxoprolinase, ATP-hydrolysing)
- FGF18 (fibroblast growth factor 18)
- SCN7A (sodium voltage-gated channel alpha subunit 7)
- SLC26A4 (solute carrier family 26 member 4)
- SLC4A8 (solute carrier family 4 member 8)
- TANC2 (tetratricopeptide repeat, ankyrin repeat and coiled-coil containing 2)
- SERPINA4 (serpin family A member 4)
- H3C6 (H3 clustered histone 6)
- NR1I2 (nuclear receptor subfamily 1 group I member 2)
- LGI1 (leucine rich glioma inactivated 1)
- RREB1 (ras responsive element binding protein 1)
- HSD3B2 (hydroxy-delta-5-steroid dehydrogenase, 3 beta- and steroid delta-isomerase 2)
- PDE4D (phosphodiesterase 4D)
- MYH7 (myosin heavy chain 7)
- ARL3 (ARF like GTPase 3)
- EPHB2 (EPH receptor B2)
- FABP3 (fatty acid binding protein 3)
- NPFF (neuropeptide FF-amide peptide precursor)
- FBXL4 (F-box and leucine rich repeat protein 4)
- S100A5 (S100 calcium binding protein A5)
- RXRG (retinoid X receptor gamma)
- FOSL1 (FOS like 1, AP-1 transcription factor subunit)
- ZBTB40 (zinc finger and BTB domain containing 40)
- ELAVL2 (ELAV like RNA binding protein 2)
- MYL3 (myosin light chain 3)
- LORICRIN (loricrin cornified envelope precursor protein)
- ABCB10 (ATP binding cassette subfamily B member 10)
- KRT2 (keratin 2)
- IL11RA (interleukin 11 receptor subunit alpha)
- HSPB7 (heat shock protein family B (small) member 7)
- ZSCAN26 (zinc finger and SCAN domain containing 26)
- PTP4A3 (protein tyrosine phosphatase 4A3)
- COLGALT2 (collagen beta(1-O)galactosyltransferase 2)
- COL19A1 (collagen type XIX alpha 1 chain)
- SPA17 (sperm autoantigenic protein 17)
- FHL2 (four and a half LIM domains 2)
- SYNPO2L (synaptopodin 2 like)
- HOXD13 (homeobox D13)
- NMRK2 (nicotinamide riboside kinase 2)
- PTPRB (protein tyrosine phosphatase receptor type B)
- COX7A1 (cytochrome c oxidase subunit 7A1)
- ABCC8 (ATP binding cassette subfamily C member 8)
- MYBPC3 (myosin binding protein C3)
- BMP10 (bone morphogenetic protein 10)
- TNNT2 (troponin T2, cardiac type)
- HRC (histidine rich calcium binding protein)
- HTR3A (5-hydroxytryptamine receptor 3A)
- TNNI3 (troponin I3, cardiac type)
- CASQ2 (calsequestrin 2)
- JRKL (JRK like)
- ACTC1 (actin alpha cardiac muscle 1)
- ERC1 (ELKS/RAB6-interacting/CAST family member 1)
- DES (desmin)
- ERCC4 (ERCC excision repair 4, endonuclease catalytic subunit)
- NTNG2 (netrin G2)
- SGCD (sarcoglycan delta)
- TNNC1 (troponin C1, slow skeletal and cardiac type)
- CYP2C19 (cytochrome P450 family 2 subfamily C member 19)
- PGM3 (phosphoglucomutase 3)
- SGCA (sarcoglycan alpha)
- CYP2D6 (cytochrome P450 family 2 subfamily D member 6 (gene/pseudogene))
- ZNF133 (zinc finger protein 133)
- ZP2 (zona pellucida glycoprotein 2)
- AMMECR1 (AMMECR nuclear protein 1)
- MAGEC1 (MAGE family member C1)
- NPPA (natriuretic peptide A)
- COX6A2 (cytochrome c oxidase subunit 6A2)
- WBP4 (WW domain binding protein 4)
- KDR (kinase insert domain receptor)
- MYL2 (myosin light chain 2)
- ZNF33B (zinc finger protein 33B)
- AK1 (adenylate kinase 1)
- NFAT5 (nuclear factor of activated T cells 5)
- PGAM2 (phosphoglycerate mutase 2)
- TMEM26 (transmembrane protein 26)
- SLC22A6 (solute carrier family 22 member 6)
- MYH6 (myosin heavy chain 6)
- RUNX2 (RUNX family transcription factor 2)
- TSSK2 (testis specific serine kinase 2)
- SIM2 (SIM bHLH transcription factor 2)
- NRXN1 (neurexin 1)
- TBX19 (T-box transcription factor 19)
- IGKV7-3 (immunoglobulin kappa variable 7-3 (pseudogene))
- FAM153B (family with sequence similarity 153 member B)
- AOC4P (amine oxidase copper containing 4, pseudogene)
- GJB5 (gap junction protein beta 5)
- CKMT2 (creatine kinase, mitochondrial 2)
- MEOX2 (mesenchyme homeobox 2)
- CSRP3 (cysteine and glycine rich protein 3)

Link: http://www.broadinstitute.org/gsea/msigdb/cards/MORF_MYL3
